Organism: Homo sapiens
Source: Harmonizome dataset HMDB Metabolites of Enzymes
Set type: metabolite
Association: protein-metabolite associations by manual literature curation
Measurement: association by literature curation

Genes (80):
- PITPNM3 (PITPNM family member 3)
- PLCD3 (phospholipase C delta 3)
- PTDSS1 (phosphatidylserine synthase 1)
- PLSCR3 (phospholipid scramblase 3)
- PIGU (phosphatidylinositol glycan anchor biosynthesis class U)
- ATP10D (ATPase phospholipid transporting 10D (putative))
- PLSCR5 (phospholipid scramblase family member 5)
- PIGH (phosphatidylinositol glycan anchor biosynthesis class H)
- PITPNM2 (phosphatidylinositol transfer protein membrane associated 2)
- PIGA (phosphatidylinositol glycan anchor biosynthesis class A)
- ATP9A (ATPase phospholipid transporting 9A)
- PITPNM1 (phosphatidylinositol transfer protein membrane associated 1)
- INPP5D (inositol polyphosphate-5-phosphatase D)
- PIK3CA (phosphatidylinositol-4,5-bisphosphate 3-kinase catalytic subunit alpha)
- PLCB1 (phospholipase C beta 1)
- PLCB4 (phospholipase C beta 4)
- PLCD4 (phospholipase C delta 4)
- PLCH1 (phospholipase C eta 1)
- ATP8B2 (ATPase phospholipid transporting 8B2)
- CAVIN2 (caveolae associated protein 2)
- PLCB2 (phospholipase C beta 2)
- ATP8B1 (ATPase phospholipid transporting 8B1)
- PITPNC1 (phosphatidylinositol transfer protein cytoplasmic 1)
- PIGB (phosphatidylinositol glycan anchor biosynthesis class B)
- PITPNB (phosphatidylinositol transfer protein beta)
- PIP4P2 (phosphatidylinositol-4,5-bisphosphate 4-phosphatase 2)
- ATP8A2 (ATPase phospholipid transporting 8A2)
- INPPL1 (inositol polyphosphate phosphatase like 1)
- PITPNA (phosphatidylinositol transfer protein alpha)
- ACAP1 (ArfGAP with coiled-coil, ankyrin repeat and PH domains 1)
- ATP8B4 (ATPase phospholipid transporting 8B4 (putative))
- PIGO (phosphatidylinositol glycan anchor biosynthesis class O)
- PLCD1 (phospholipase C delta 1)
- PTDSS2 (phosphatidylserine synthase 2)
- PLCH2 (phospholipase C eta 2)
- PIK3C3 (phosphatidylinositol 3-kinase catalytic subunit type 3)
- PIGF (phosphatidylinositol glycan anchor biosynthesis class F)
- PLCE1 (phospholipase C epsilon 1)
- PIGX (phosphatidylinositol glycan anchor biosynthesis class X)
- ATP11A (ATPase phospholipid transporting 11A)
- PLCZ1 (phospholipase C zeta 1)
- PIGT (phosphatidylinositol glycan anchor biosynthesis class T)
- PIGS (phosphatidylinositol glycan anchor biosynthesis class S)
- PIGM (phosphatidylinositol glycan anchor biosynthesis class M)
- PLCB3 (phospholipase C beta 3)
- PIGY (phosphatidylinositol glycan anchor biosynthesis class Y)
- PIGG (phosphatidylinositol glycan anchor biosynthesis class G (EMM blood group))
- PTEN (phosphatase and tensin homolog)
- ATP8B3 (ATPase phospholipid transporting 8B3)
- PIP4P1 (phosphatidylinositol-4,5-bisphosphate 4-phosphatase 1)
- PIK3CG (phosphatidylinositol-4,5-bisphosphate 3-kinase catalytic subunit gamma)
- PIGV (phosphatidylinositol glycan anchor biosynthesis class V)
- PLA1A (phospholipase A1 member A)
- PIGQ (phosphatidylinositol glycan anchor biosynthesis class Q)
- PIK3CD (phosphatidylinositol-4,5-bisphosphate 3-kinase catalytic subunit delta)
- PLCXD2 (phosphatidylinositol specific phospholipase C X domain containing 2)
- ATP10A (ATPase phospholipid transporting 10A (putative))
- PLSCR1 (phospholipid scramblase 1)
- ATP8A1 (ATPase phospholipid transporting 8A1)
- PIGW (phosphatidylinositol glycan anchor biosynthesis class W)
- PLCG1 (phospholipase C gamma 1)
- ATP10B (ATPase phospholipid transporting 10B (putative))
- PLTP (phospholipid transfer protein)
- PIGN (phosphatidylinositol glycan anchor biosynthesis class N)
- PLCXD1 (phosphatidylinositol specific phospholipase C X domain containing 1)
- ATP11C (ATPase phospholipid transporting 11C (ATP11C blood group))
- PLCG2 (phospholipase C gamma 2)
- PREX1 (phosphatidylinositol-3,4,5-trisphosphate dependent Rac exchange factor 1)
- ASAP1 (ArfGAP with SH3 domain, ankyrin repeat and PH domain 1)
- PIGL (phosphatidylinositol glycan anchor biosynthesis class L)
- PLSCR4 (phospholipid scramblase 4)
- PLSCR2 (phospholipid scramblase 2)
- PISD (phosphatidylserine decarboxylase)
- PLCXD3 (phosphatidylinositol specific phospholipase C X domain containing 3)
- TPTE2 (transmembrane phosphoinositide 3-phosphatase and tensin homolog 2)
- PIGC (phosphatidylinositol glycan anchor biosynthesis class C)
- PLEKHA8 (pleckstrin homology domain containing A8)
- ATP11B (ATPase phospholipid transporting 11B (putative))
- PIK3CB (phosphatidylinositol-4,5-bisphosphate 3-kinase catalytic subunit beta)
- PIGZ (phosphatidylinositol glycan anchor biosynthesis class Z (Gwada blood group))

Gene set: PIP(18:1(9Z)/20:4(8Z,11Z,14Z,17Z))
Link: http://www.hmdb.ca/metabolites/HMDB09981
